# calcium oxalate nephrolithiasis

Organism: Rattus norvegicus
Source: Alliance of Genome Resources disease annotations
Evidence codes: IDA direct assay; IEA electronic annotation; IEP expression pattern

A nephrolithiasis that is characterized by characterized by stones composed of calcium oxalate and that has material basis in compound heterozygous mutation in the SLC26A1 gene on chromosome 4p16.

Associated genes (14):
- Ambp (alpha-1-microglobulin/bikunin precursor): marker, IEP PMID:15533056 | marker via orthology, IEA based on AMBP (Hsa)
- Bglap (bone gamma-carboxyglutamate protein): marker via orthology, IEA based on BGLAP (Hsa)
- Ca2 (carbonic anhydrase 2): marker, IEP PMID:10977795
- Casr (calcium-sensing receptor): implicated via orthology, IEA based on CASR (Hsa)
- Cd44 (CD44 molecule): marker, IEP PMID:16850024
- F2 (coagulation factor II, thrombin): implicated via orthology, IEA based on F2 (Hsa) | marker, IEP PMID:16981243
- Fn1 (fibronectin 1): implicated via orthology, IEA based on FN1 (Hsa) | marker, IEP PMID:11025758
- Il1rn (interleukin 1 receptor antagonist): implicated via orthology, IEA based on IL1RN (Hsa)
- Mgp (matrix Gla protein): implicated, IDA PMID:10460895
- Mpo (myeloperoxidase): marker via orthology, IEA based on MPO (Hsa)
- Oxgr1 (oxoglutarate receptor 1): implicated via orthology, IEA based on OXGR1 (Hsa)
- Pth (parathyroid hormone): marker via orthology, IEA based on PTH (Hsa)
- Slc26a1 (solute carrier family 26 member 1): implicated via orthology, IEA based on SLC26A1 (Hsa)
- Spp1 (secreted phosphoprotein 1): marker, IEP PMID:21378157 | implicated via orthology, IEA based on SPP1 (Hsa)

Further genes annotated to more specific terms (6):
Clcn5, Nherf1, Nherf2, Nherf4, Pdzk1, Slc34a1

Identifier: DOID:0080652
Synonyms: calcium oxalate urolithiasis; CAON
Parent terms: is a nephrolithiasis
Child terms with annotated genes: hypophosphatemic nephrolithiasis/osteoporosis (5); X-linked nephrolithiasis type I (1)
